# cone dystrophy with supernormal rod responses

Organism: Caenorhabditis elegans
Source: Alliance of Genome Resources disease annotations
Evidence codes: IEA electronic annotation

A cone dystrophy that is characterized by onset in the first or second decade of life of very marked photophobia, myopia, reduced color vision along the red-green axis with relatively preserved tritan discrimination, and central scotomata with peripheral widespread sensitivity loss predominating in the superior visual field and that has material basis in homozygous or compound heterozygous mutation in the KCNV2 gene on chromosome 9p24.

Associated genes (3):
- kvs-2 (BTB domain-containing protein): implicated via orthology, IEA based on KCNV2 (Hsa)
- kvs-4 (BTB domain-containing protein;putative voltage-gated potassium channel subunit kvs-4): implicated via orthology, IEA based on KCNV2 (Hsa)
- kvs-5 (BTB domain-containing protein): implicated via orthology, IEA based on KCNV2 (Hsa)

Identifier: DOID:0081022
Synonyms: CDSRR; cone dystrophy with night blindness and supernormal rod responses, KCNV2-related; cone dystrophy with supernormal rod electroretinogram; KCNV2-related condition; KCNV2-RELATED DISORDERS; RCD3B
Parent terms: is a autosomal recessive disease; is a cone dystrophy
